Organism: Dictyostelium discoideum
Source: Gene Ontology annotations
Aspect: biological process
Evidence codes: IBA biological aspect of ancestor

Genes annotated directly: involved in, IBA (4):
DDB_G0272807, DDB_G0292858, DDB_G0273949, DDB_G0290085

Further genes annotated to more specific terms (7):
- plbA (phospholipase B)
- plbG (phospholipase B-like protein)
- plbB (phospholipase B-like protein)
- plbF (phospholipase B-like protein)
- plbE (phospholipase B-like protein)
- plbD (phospholipase B-like protein)
- plbC (phospholipase B-like protein)

GO term: glycerophospholipid catabolic process
The chemical reactions and pathways resulting in the breakdown of glycerophospholipids, any derivative of glycerophosphate that contains at least one O-acyl, O-alkyl, or O-alkenyl group attached to the glycerol residue.
Identifier: GO:0046475
Synonyms: glycerophospholipid breakdown; glycerophospholipid catabolism; glycerophospholipid degradation; phosphoglyceride catabolic process; phosphoglyceride catabolism
Parent terms: is a glycerophospholipid metabolic process; is a phospholipid catabolic process; is a glycerolipid catabolic process
Child terms with annotated genes: phosphatidylinositol catabolic process (7); phosphatidylethanolamine catabolic process (7)
